GO term: SUMO activating enzyme activity
Species: Dictyostelium discoideum
Database: Gene Ontology annotations
Description: Catalysis of the activation of the proteolytically processed small ubiquitin-related modifier SUMO, through the formation of an ATP-dependent high-energy thiolester bond.
Identifier: GO:0019948
Synonyms: SMT3 activating enzyme; SUMO E1 activator enzyme
Parent terms: is a ubiquitin-like modifier activating enzyme activity
Aspect: molecular function
Evidence codes: IBA biological aspect of ancestor; IEA electronic annotation; ISS sequence or structural similarity

Genes annotated directly (2):
- sae1 (sumo-activating enzyme subunit 1): enables, ISS; IBA
- uba2 (sumo-activating enzyme subunit 2): enables, IEA; ISS; IBA
